# ZNF131 (zinc finger and BTB domain containing 35)

Organism: Homo sapiens
Source: ChEA3 tissue library, ovary
Content: genes co-expressed with the factor in samples of this tissue

Co-expressed genes (300):
PECR TUBGCP5 CHEK1 HNRNPRP1 MTND2P12 AC004893.10 ZNF326 NANOGNBP3 AC008746.5 ANKRD13C DPH3P2 RPS27AP2 DOCK11P1 RPS8P3 ZNF807P RP4-575N6.2 DDX31 NPIPA5 RP11-506B6.7 GLRA3 NOL12 CTD-3035D6.1 FANCE PCDHB10 RPS20P24
GAB3 RPL5P4 OR52X1P FKBP14 SNX18P3 GS1-44D20.1 NPIPA8 MYCT1 RP5-827C21.1 RPL13P4 EEF1A1P22 DHX9P1 SETP4 MTMR14 CTD-2540L5.9 KCNQ5 PAIP1P1 P2RX3 RP11-211N8.3 CTD-2014B16.2 EEF1A1P15 FOXI3 FEM1AP4 PDE4DIPP4 RP11-274J7.3
METTL5 ADAM21P1 NPM1P26 RP11-293A21.2 RP11-388M20.7 RP11-416N13.1 KAT2A MTCO3P22 PABPC1L2B LRIG2 SLC35G4 GIN1 FTH1P23 TPST1 MTND6P3 MAST1 ATXN1 SEC14L5 RP11-578F21.3 ZNF286A FBXO15 TTC29 RP11-390M11.1 CIRBP ACBD4
SUCLG2P2 GAPDHP46 CRYGN RPS6P25 HNRNPA1P14 CYP7B1 KRT18P31 PGAM4 SERINC4 KHDRBS3 MIOX RPL23AP36 TBC1D32 HSP90AB3P DUOX1 ZNF415P1 TM4SF20 RABL2A GS1-114I9.3 EEF2KMT POU6F1 MRPL45 TMEM256-PLSCR3 SETD4 RPL7P41
CALML4 CTD-2521M24.4 DENND2D CFAP46 SH2D1B LAGE3P1 ZNF473 TRIM13 GTF3C2 TRNT1 GS1-124K5.12 AC003002.6 SWAP70 RP11-492I2.1 RALGAPA1P1 AMN1 ZNF665 FTH1P20 MS4A10 CHST5 EEF1A1P27 SDF2 SNX7 MTO1 RALGAPA2
GAPDHP40 PYROXD2 FDPSP7 ZWILCH ARPC5L CMKLR1 ZNF577 JPH2 RP11-176H8.1 KIF19 GFRA2 JOSD1 ZNF347 ZFP90 RNF8 SPDYE9 NDUFB4P11 RNF122 SPDYA PTDSS1 ERFE STEEP1 RP11-989E6.13 KLF17P1 CLPX
TMEM213 RP11-390P2.2 SMIM7 PRXL2C FAN1 SHC3 IFT22 RP11-483G21.3 C6orf118 MED18 RP4-730K3.3 PHAF1 R3HCC1 DOK2 DIAPH1 HOGA1 ZBTB39 SART3 AL023806.1 KRT2 MAP3K6 RP11-162G10.1 HOPX SGF29 EEPD1
BCLAF3 CLCC1 HSP90AA2P PIGH HAVCR2 ATP6V1G2 RBMXL1 KLHDC10 XKR9 PODNL1 KAT8 JKAMP MKRN5P DRAXIN DEMA1 GDF9 OLIG1 SMIM10L1 ZNF428 ZNF555 RPAIN UFD1 ZNF438 ZBTB3 XRRA1
RBM11 TMEM186 PAEP CD40LG SUZ12P1 TLR5 EEF1A1P29 SMG9 CORO2A DDX55 MUC6 HSP90AA5P ZNF780A TIMM21 RP11-849H4.2 CMSS1 SCN3B DEAF1 ZNF333 LRRC38 RPUSD4 CBX7 HAUS6P3 NOL10 TBC1D3JP
EEF1A1P3 HNRNPK SPDYE11 LINC00674 TRIM71 LRRC2 HERC6 NIPA1 PRRG4 SIGLEC15 THAP5 NAB1 ACBD3 RPS11P6 CD300A TTLL5 HSFY1 AC097721.1 RP11-597D13.7 MYOZ3 EMG1 ZNF3 RPL23AP52 CENPQ TAPT1
SLC25A16 RP11-428O23.1 SPECC1 RPF1 RP11-510I21.1 PRSS37 ZNF558 CNOT2 NPAT NBPF3 RPL3P7 PIK3C2B RP11-92K2.2 ZNF267 CTC-260E6.12 PDE4A RP11-477L16.2 ZNF883 ZNF683 ZMYND12 RP11-375N9.2 FAM204BP GPR108 ZNF492 RP11-367E12.4
RPS12P28 RPL7P42 ATF4P1 ATF4P2 BBS1 RP11-419C19.3 C16orf90 SFXN4 PAICSP4 CAAP1 DBR1 RP5-916O11.3 AC096579.13 RPL18AP16 RP11-178C3.6 DNAJC12 SDHCP2 AF011889.5 PHOX2B DDIT4L SLC16A6P1 PTCH2 CTD-2647E9.1 RNASE7 GPX1P1
